Phenotype: Abnormal circulating beta-CTX concentration
Species: Homo sapiens
Database: Human Phenotype Ontology gene annotations
Description: Any deviation from the normal concentration of beta-CTX (= beta-C-terminal telopeptide, = beta-C-terminal telopeptide of type I collagen) in the blood circulation.
Identifier: HP:0031424
Synonyms: Abnormal circulating beta-C-terminal telopeptide level; Abnormal circulating beta-CrossLaps level; Abnormal circulating beta-CTx level
Parent terms: is a Abnormal circulating protein concentration
Child terms with annotated genes: Elevated circulating beta-CTX concentration (4)

Genes with this phenotype in their diseases (1):
- NPR2 (natriuretic peptide receptor 2): tall stature-scoliosis-macrodactyly of the great toes syndrome (OMIM:615923, 1/1)

Further genes annotated to more specific terms (4):
- TMEM38B (transmembrane protein 38B)
- CLDN16 (claudin 16)
- SLC34A1 (solute carrier family 34 member 1)
- SLC34A3 (solute carrier family 34 member 3)
